Organism: Mus musculus
Source: TransmiR v3, ChIP-seq

Level 1: binding at a predicted promoter (2):
- mmu-mir-6236
- mmu-mir-101c

Transcription factor: Msh6 (mutS homolog 6)
